# esophageal cancer

Organism: Homo sapiens
Source: Harmonizome dataset GWASdb SNP-Disease Associations
Set type: disease
Association: gene-disease associations by manual GWAS curation
Measurement: genetic association by data aggregation from genome-wide association and other genetic association studies

A gastrointestinal system cancer that is located_in the esophagus. (Human Disease Ontology, DOID_5041)

Genes (166):
FUT6, FUT2, ABO, APOE, ALDH2, PLCE1, ADH1B, FUT3, HECTD4, CHEK2, FAM3B, RUNX1, ACAD10, HEATR3, SLC52A3, RASIP1, PDE4D, AFP, ADH7, PLOD3, XBP1, PPIP5K1, CHRM2, DBP, FUT2BP,
ADH4, ST6GAL1, FCRL6, TOMM40, FUT1, TRAFD1, BRAP, RPL18, CCDC63, SULT2B1, PTPN2, SMG6, SLC22A17, B3GNT3, ITPR2, PES1, SYK, LPA, NANP, KCNQ2, CSNK1A1, SLC2A9, LDLR, HSP90AA6P, HELQ,
NOC3L, NAA25, MAP1A, CA11, CHST11, TP53BP1, SEMA5B, OCA2, TMC1, MTAP, PEBP4, CDH17, FKBP1A, MCC, KANK1, CLN3, WWOX, SREBF2, DGKH, TFDP1, ADH1C, IKZF3, MUC1, TSPAN11, ZFAND5,
SGF29, TEX41, FAM167A, ST6GAL2, CUBN, IL18R1, JAZF1, AMPH, TBL2, TRPC4, ABCC8, AGBL4, DIP2B, PTPRM, SULT1A1, ATF1, POSTN, USP18, DOCK9, JAZF1-AS1, RBMS3, AXDND1, HLA-DPA1, ATXN2L, SPNS1,
LGR4, LOC646762, CADM2, ADH1A, THOC5, CLYBL, HLA-DQA1, IL1RAP, COL5A3, BCAT1, DNAH11, ARHGEF10L, HCG18, DOCK2, ABHD6, ECPAS, MSH5, OSMR, GNAI2, CWF19L1, BPTF, ADH6, CCDC117, ESRRG, TSC22D2,
BDNF-AS, FADS1, PCDH7, MTMR3, ERC2, MTHFR, IL33R, HELZ2, TMCC1, FCRL5, SAXO5, LRFN2, OPRD1, CRTC1, BARX1, HMGCR, ABCG8, SLC39A6, SLCO1B1, PTPDC1, ALDH1A2, SPARCL1, HECW1, APOC1, KHDRBS2,
ADARB2, MFHAS1, FBXO11, CETP, CNMD, ABCC2, PLCXD2, GRID1, OSBPL10, DSG3, ELP2, FLJ45872, AOX1, OTX2-AS1, RELN, MIR99AHG

Link: http://jjwanglab.org/gwasdb/gwasdb2/gwasdb2/go_trait/DOID:5041
